absent testes
Mus musculus, Mouse Genome Informatics, Mammalian Phenotype annotations of single-gene genotypes

absence of the male reproductive glands containing the germ cells

Identifier: MP:0006415
Synonyms: bilateral testicular aplasia; male agonadism
Parent terms: is a abnormal testis morphology; is a agonadal

Genes whose perturbation gives this phenotype (11):
- Cyth4 (cytohesin 4): Cyth4<em1(IMPC)Ccpcz>/Cyth4<em1(IMPC)Ccpcz>
- Emx2 (empty spiracles homeobox 2): Emx2<tm1Sia>/Emx2<tm1Sia> PMID:9165114
- Fkbp4 (FK506 binding protein 4): Fkbp4<em1(IMPC)Mbp>/Fkbp4<em1(IMPC)Mbp>
- Kiss1r (KISS1 receptor): Kiss1r<tm1.1(KOMP)Vlcg>/Kiss1r<tm1.1(KOMP)Vlcg>
- Lhx1 (LIM homeobox protein 1): Lhx1<tm1Bhr>/Lhx1<tm1Bhr> PMID:7700351
- Lhx9 (LIM homeobox protein 9): Lhx9<tm1Lmgd>/Lhx9<tm1Lmgd> PMID:10706291
- Nhlh2 (nescient helix loop helix 2): Nhlh2<tm1b(KOMP)Mbp>/Nhlh2<tm1b(KOMP)Mbp>
- Nr5a1 (nuclear receptor subfamily 5, group A, member 1): Nr5a1<tm1Enl>/Nr5a1<tm1Enl> PMID:8563022; Nr5a1<tm1Jmi>/Nr5a1<tm1Jmi> PMID:7479914; Nr5a1<tm1Klp>/Nr5a1<tm1Klp> PMID:8187173; 1 more
- Osr1 (odd-skipped related transcription factor 1): Osr1<tm1Jian>/Osr1<tm1Jian> PMID:16223478
- Penk (preproenkephalin): Penk<tm1(KOMP)Mbp>/Penk<tm1(KOMP)Mbp>
- Wt1 (WT1 transcription factor): Wt1<tm1Mlh>/Wt1<tm1Mlh> PMID:18040647
